# MTERF3 (mitochondrial transcription termination factor 3)

Organism: Homo sapiens
Source: ChEA3 tissue library, skin
Content: genes co-expressed with the factor in samples of this tissue

Co-expressed genes (300):
NUDT17, WBP4, NIFK, RP1-253B10.1, RP11-622A1.1, CIBAR1, PDC, RP11-265B8.5, MRPS28, PAIP1, HTR7P1, POLR2K, RP11-234A1.1, OGFOD1, MNAT1, EBNA1BP2, SDHD, HPF1, PUM3, INSL3, SMIM19, TTC4, RPS24P12, ANKRD45, RP11-492M23.2,
TPRKB, FRG1, C12orf43, FOXD4L1, ZNF12, MRPL35P3, SNRPB2, CCNE1, AC002075.4, TTLL9, RP3-352A20.1, SPATA31A7, LRRC37A16P, RP11-386I23.1, RP11-32P22.1, KRT18P35, PARK7, GABRA6, PSMA6, RP11-462B18.1, ANKRD16, EXOC3L2, RPL21P129, KARS1P1, CCDC81,
PPP1R42, TBX6, CINP, C1orf141, EEF1E1, RAP1GDS1, CTC-303L1.1, SNRPE, SLC16A12, FBXO36, ANKS6, CTD-2515H24.1, SEC14L3, TRNAU1AP, RPS7P3, RPS23P6, NDUFS4, SYNJ2BP-COX16, LLNLR-285B5.1, CEP15, ARPC3, CETN3, DRC9, MTND4P16, RP11-254A17.1,
ELOCP19, SDHB, IAH1, SNRPD2, RP11-274M17.2, AP3M1, PSMA4, TRDMT1, AARSD1, HSP90AA6P, NDUFB6, VENTXP4, RPL31P35, HMGN1P26, TMEM60, RP3-393E18.1, SLC36A3, RP11-252P18.1, SQSTM1P1, EEF1A1P8, RP11-467J12.4, EEF1A1P38, RP1-249H1.3, SPCS2P4, CIMIP2A,
CSTF2, SKA2, RPL23AP75, LCA5L, TMEM126A, ETFRF1, POGLUT1, EPS15P1, DRC3, IFTAP, TIMM17A, IFT25, RP13-383K5.4, MRPL32, FBXO4, METTL23, KRT18P25, RP11-747H12.7, RP11-210H10__A.1, RP11-395C3.1, AL354828.1, BRD7, ANKRD2, GP6, LDLRAD1,
RP11-737O24.3, MAP1LC3BP1, CHURC1-FNTB, VTI1BP4, RP11-85G20.2, SPATA6, MORF4L1, PRDX3, VN1R51P, AC004076.7, RPSAP39, INSL5, RP11-346M5.1, ASB18, RP11-631M6.2, KRT18P64, RPS3AP30, C1orf174, AGR3, RP11-124D2.7, RPP30, RP11-467I20.3, DNAI7, ZNF552, GTF2A2,
CTC-325H20.7, CA1, CDC40, C18ORF21, RP11-220D10.1, PPIAL4D, NSMCE2, YBX1P7, TEX26, RP11-114H7.1, TMEM67, H4C7, MTND4LP24, RPL21P132, HSPA8P7, FARSB, RP11-747H12.4, MTCO1P7, PIGB, RP11-483M24.2, MRPL50, RPLP2P1, MRPS31, ZDHHC8BP, MTCO3P28,
MAIP1, ADAMTS7P4, TMEM231, SKP1, DNALI1, RPL5P17, CRYBB2, RP11-308D16.1, CTD-2010I16.1, OR13E1P, BOLA3, TMEM243, API5, PSMA1, GAPDHP69, NR1I3, CTD-2325K12.1, RP3-388M5.8, RP11-6K23.1, GPN3, HAUS1, RP5-926E3.1, MED15P9, RPL21P7, ST20,
CREB3, TSLIG1, RP11-734J24.1, TMSB4XP4, RPSAP53, LDHAP1, RPL17P22, RAD17P1, RP11-378G13.2, LRRC36, LRRC9, BTF3P13, KRIT1, KCTD9P4, PRAMEF1, TTLL6, AC141586.5, COA3, TTC29, B3GNT6, CTD-2073O6.1, TLCD3B, MRPL13, RP11-583F2.1, PSMD12,
RP11-113C12.4, APOBEC4, SIGLEC11, IFT20, SLC25A5P1, TMEM169, BLOC1S5, RP11-209M4.1, ADRA1A, RP4-665N4.4, AC004158.1, NDUFV2P1, CTD-2020P22.1, PIGBOS1, PSMA3, NAE1, PFN1P12, RP3-445O10.1, RP11-506B6.7, DYNLT5, KRT18P14, PSMB5, ZFR2, RP11-247I13.3, RP11-37J13.1,
RPL19P21, CFAP263, RPL7P47, NEDD8, SNRPG, RD3, RPSAP42, SPTLC1P2, C6orf62, ZFP3, NMUR1, NPM1P47, LDHAP5, SFT2D1, RP11-267J23.1, SFTPA2, TEKT1, RPL21P13, MTRNR2L3, HMGB1P39, RP11-292B8.2, TIMM23, RPL23P10, CRISP2, CRH,
ZIM3, ECI2, RPL21P111, AC110615.1, RP11-234B24.6, HSPA14, FKBP1C, RP11-288E14.2, IFT38, IFT74, RP11-203L2.3, IFT56, CDC123, EIF2B3, VDAC3, C11orf97, FBXO43, EEF1A1P29, EIF4A1P4, RPE, AASDHPPT, RP11-321E8.8, PFDN4, CFAP144, EFCAB10
